PSMA6 (Homo sapiens): relations recorded in MSigDB transcription factor motif sets

PSMA6 has its expression controlled by AR; ELK1; GATA1; MAFG; MEIS1; STAT5A; STAT6.